# subserous uterine fibroid

Organism: Xenopus tropicalis
Source: Alliance of Genome Resources disease annotations
Evidence codes: IEA electronic annotation

An uterine fibroid that is located adjacent to the outside of the uterus.

Associated genes (1):
- tnrc6b (trinucleotide repeat containing 6B): implicated via orthology, IEA based on TNRC6B (Hsa)

Identifier: DOID:13560
Synonyms: subserous leiomyoma of uterus
Parent terms: is a uterine fibroid
